Disease: velocardiofacial syndrome
Species: Saccharomyces cerevisiae S288C
Database: Alliance of Genome Resources disease annotations
Description: A chromosomal deletion disease that has material basis in da 1.5- to 3.0-Mb hemizygous deletion of chromosome 22q11.2 and that is characterized by variable developmental problems and schizoid features. Haploinsufficiency of the TBX1 gene in particular is responsible for most of the physical malformations.
Identifier: DOID:12583
Synonyms: CHROMOSOME 22q11.2 DELETION SYNDROME; conotruncal anomaly face syndrome/velocardiofacial syndrome; deletion 22q11.2 syndrome; Shprintzen syndrome; Shprintzen VCF syndrome; VCFS
Parent terms: is a 22q11 Deletion Syndrome
Evidence codes: IEA electronic annotation

Associated genes (4):
- FUS3 (mitogen-activated serine/threonine-protein kinase FUS3): implicated via orthology, IEA based on Mapk1 (Mmu)
- TRS130 (transport protein particle complex II subunit TRS130): implicated via orthology, IEA based on Trappc10 (Mmu)
- UFD1 (polyubiquitin-binding protein UFD1): implicated via orthology, IEA based on ufd-1 (Cel)
- KSS1 (mitogen-activated serine/threonine-protein kinase KSS1): implicated via orthology, IEA based on Mapk1 (Mmu)
